endosome to lysosome transport
Gallus gallus, Gene Ontology annotations

The directed movement of substances from endosomes to lysosomes.

Identifier: GO:0008333
Parent terms: is a lysosomal transport; is a vesicle-mediated transport
Child terms with annotated genes: endosome to lysosome transport via multivesicular body sorting pathway (5); endosome to lysosome transport of low-density lipoprotein particle (1); neurotransmitter receptor transport, postsynaptic endosome to lysosome (1)
Aspect: biological process
Evidence codes: IBA biological aspect of ancestor; IEA electronic annotation; ISS sequence or structural similarity

Genes annotated directly (3):
- VAMP7 (vesicle associated membrane protein 7): involved in, IBA; ISS PMID:10888671
- HOOK1 (hook microtubule tethering protein 1): involved in, IEA; ISS
- AKTIP (AKT interacting protein): involved in, IEA; ISS

Genes annotated directly: involved in, IBA; IEA (7):
SNX16, MGRN1, FHIP1B, VPS18, RAB7A, DENND3, TRAK1

Genes annotated directly: involved in, IBA (4):
- PLEKHF1 (pleckstrin homology and FYVE domain containing 1)
- PLEKHF2 (pleckstrin homology and FYVE domain containing 2)
- RAB38 (RAB38, member RAS oncogene family)
- RAB7B (RAB7B, member RAS oncogene family)

Genes annotated directly: involved in, IEA (11):
- BIN1 (bridging integrator 1)
- DTX3L (deltex E3 ubiquitin ligase 3L)
- EPG5 (ectopic P-granules autophagy protein 5 homolog)
- HOOK3 (hook microtubule tethering protein 3)
- KIF13A (kinesin family member 13A)
- RILP (Rab interacting lysosomal protein)
- SORT1 (sortilin 1)
- TGFBRAP1 (transforming growth factor beta receptor associated protein 1)
- VPS16 (VPS16 core subunit of CORVET and HOPS complexes)
- VPS33A (VPS33A core subunit of CORVET and HOPS)
- VPS41 (VPS41 subunit of HOPS complex)

Further genes annotated to more specific terms (7):
AP3D1, CHMP3, LYST, MVB12A, TPCN2, UBXN6, VPS4B
